Disease: Urethral Stenosis
Species: Homo sapiens
Database: DisGeNET, all sources
UMLS: C0041974
Class: Disease or Syndrome

Score 0.1 to 0.3 (34):
COL7A1 DKC1 ELN FLNA GTF2I ITGA6 ITGB4 LIMK1 PARN PLEC POLA1 RFC2 MAP3K7 TBX1 TERC TERT CLIP2 MKKS CDC45 TP63 BAZ1B GTF2IRD1 SRCAP TINF2 TBL2
MLXIPL RTEL1 BNC2 WRAP53 NOP10 FERMT1 NHP2 USB1 CTC1

Score below 0.1, mostly text-mined (7):
AR, ARSA, CXCR3, SRF, TEK, MIR146A, MIR21
